Transcription factor: TGIF1 (TGFB induced factor homeobox 1)
Species: Homo sapiens
Database: ChEA3, Enrichr query co-occurrence library
Content: the 300 genes that most often appear with the factor in gene lists submitted for enrichment analysis

Co-occurring genes (299):
BHLHE40, ATF3, MYC, EGR1, FOS, KLF6, CDKN1A, JUN, HOOK2, JUNB, DUSP12, DDIT4, DUSP6, ZFP36L1, NCOA3, SGK1, CD44, IER3, LONP1, SOCS3, ZFP36, BTG1, CEBPB, TRIB1, NFKBIA,
GADD45A, AURKB, KLF4, GADD45B, PXDN, DUSP5, MAFF, THBS1, FOSL2, VEGFA, LGALS3, GATD3, PHLDA1, TNFAIP3, ID3, SLC38A1, RUNX1, CCND1, ID2, GDF15, BTG2, PLK2, VIM, HMOX1, ZFP36L2,
PPP1R15A, IER2, ANXA2, SOX4, NFIL3, CXCR4, PMAIP1, PLAUR, TNFRSF12A, IRF1, LRIG1, ANXA1, CCN1, SLC2A1, SDC4, TXNIP, ID1, ERRFI1, BCL6, CD9, ADM, DDR2, LITAF, ETS2, AHNAK,
NFKBIZ, KLF10, TAGLN2, NR4A1, SERPINE1, BCL3, SMAD7, SLC7A11, RGS2, EMP1, RHOB, FN1, SLC38A2, ICAM1, MT2A, EPHA2, CCL2, POLR1G, CCN2, EGR2, DUSP4, MCL1, IRS2, CXCL10, ARID5B,
IFITM3, DLEC1, CITED2, ENC1, CXXC1, S100A10, NDRG1, IER5, MTHFD2, TIMP1, TGFBI, ITM2C, SQSTM1, NFE2L2, LMNA, CEBPD, PRNP, TUBB6, RND3, JAG1, KLF9, IFRD1, SLC7A5, MYOF, PTGS2,
TGFBR2, SOX9, HSPB1, SLC3A2, NFKB2, SMAD3, CNTN1, ARRDC3, BASP1, GEM, TSC22D1, BIRC3, HBEGF, VSIG2, SMIM29, CSRNP1, TINAGL1, CSTB, PFKFB3, CTDSP2, ABCA1, TSC22D3, PSAT1, DDIT3, ADAMTS1,
NR4A2, GADD45G, PNRC1, PLIN2, ETS1, HIF1A, FOSB, KLF5, SOCS2, ACTN1, S100A6, ACTB, CAPG, PMEPA1, GBP2, TRAF3, MARCKSL1, PDE4B, KLF2, SPARC, HMGA1, FLNB, STAT3, IGFBP3, MAP3K8,
ATF4, LGALS1, FHL2, TRIB3, CYP1B1, NUPR1, UPP1, HMGB2, TPM1, CLIC4, JUND, HERPUD1, NEDD9, SERPINB8, PIK3R1, B2M, ITGA6, ITGA5, FTH1, HHAT, MARCKS, STAT1, TGM2, DHRS3, EIF1,
VCAN, PLAU, CTSC, TCF7L2, S100A11, TNFAIP2, LDLR, LGALS3BP, DNPEP, ASNS, SLC20A1, S100A4, RRM2, CELSR1, PKN1, EZR, STC2, DUSP10, KRT18, SKIL, SPRY2, PRDM1, COL1A1, HOOK1, FOSL1,
TNFRSF1A, PRKCSH, UBC, COLEC11, NAMPT, TNC, GJA1, MAFB, AKAP12, CLU, SERPINH1, XBP1P1, IRF2BP2, CNN3, ETV5, NIBAN1, CXCL2, FGFR1, COL4A1, TPM4, TIPARP, BCL2L11, LIF, PLPPR3, SLC25A21,
EMP3, TM4SF1, PTP4A3, INSIG1, SIK1, MKI67, TES, ANXA3, ARL4C, IL1B, FOXO3, CDK1, TXNRD1, CD83, TFRC, PLSCR1, RARA, MYO10, PDPK1, FXYD5, EDN1, SERPINE2, MSN, ZEB2, ZC3H12A,
TOP2A, RAB31, CSF1, CAV1, CTSH, JARID2, CLIC1, CHEK2, MYH9, CDK6, ANGPTL4, FSCN1, CD55, NABP1, EIF4EBP1, CEMIP2, RHOC, KDM6B, FST, TOB1, SDC1, FNDC3B, FBXO32, CD74
